KRTAP19-3 (Homo sapiens): relations recorded in curated interaction databases

KRTAP19-3 interacts with ARID5A (IntAct/BioGRID) [PMID 32296183]; BOLL (IntAct/BioGRID) [PMID 32296183]; CAMK2A (IntAct/BioGRID) [PMID 32296183]; CAMK2B (IntAct/BioGRID) [PMID 32296183]; CAMK2G (IntAct/BioGRID) [PMID 32296183]; CREB5 (IntAct/BioGRID) [PMID 32296183]; CYSRT1 (IntAct/BioGRID) [PMID 32296183]; DAZAP2 (IntAct/BioGRID) [PMID 32296183]; GLIS2 (IntAct/BioGRID) [PMID 32296183]; LASP1 (IntAct/BioGRID) [PMID 32296183]; NAF1 (IntAct/BioGRID) [PMID 32296183]; POU2AF1 (IntAct/BioGRID) [PMID 32296183]; RBPMS (IntAct/BioGRID) [PMID 32296183]; SMR3A (IntAct/BioGRID) [PMID 32296183]; TNIP1 (IntAct/BioGRID) [PMID 32296183]; UBQLN2 (IntAct/BioGRID) [PMID 32296183]; VAC14 (IntAct/BioGRID) [PMID 32296183].